# ZNF177

Organism: Homo sapiens
Source: miEAA, miRTarBase mature

microRNAs (12):
- hsa-miR-4755-5p
- hsa-miR-4319
- hsa-miR-5006-3p
- hsa-miR-125a-5p
- hsa-miR-4732-3p
- hsa-miR-4329
- hsa-miR-345-3p
- hsa-miR-670-5p
- hsa-miR-4324
- hsa-miR-4446-5p
- hsa-miR-125b-5p
- hsa-miR-4524a-3p
